NR2F1-AS1 (NR2F1 regulatory antisense RNA 1)
Homo sapiens, LncTarD

Positively regulated targets (6):
- SIK1 (salt inducible kinase 1): Cervical squamous cell carcinoma, ceRNA(miR-17), cell invasion(-);cell migration(-); PMID 31994002
- MAP3K2 (mitogen-activated protein kinase kinase kinase 2): Gastric cancer, ceRNA(miR-493-5p), cell proliferation(+);cell migration(+);apoptosis process(-); PMID 34335755
- NR2F1 (nuclear receptor subfamily 2 group F member 1): Breast cancer lung metastatic dormancy, interact with protein;interact with mRNA, epithelial to mesenchymal transition(+);tumorigenesis(-);cell metastasis(+);cell proliferation(-); PMID 34475402
- SOX4 (SRY-box transcription factor 4): Endometrial cancer, ceRNA(miR-363), cell proliferation(+);cell migration(+); PMID 31109400
- CCND1 (cyclin D1): Thyroid cancer, ceRNA(miR-338-3p), cell proliferation(+);cell migration(+);apoptosis process(-); PMID 31304680
- FOXA1 (forkhead box A1): Osteosarcoma, ceRNA(miR-483-3p), cell proliferation(+);cell invasion(+);cell migration(+);cell cycle(-);apoptosis process(-); PMID 31801112
